# autosomal dominant intellectual developmental disorder 50

Organism: Xenopus laevis
Source: Alliance of Genome Resources disease annotations
Evidence codes: IEA electronic annotation

An autosomal dominant intellectual developmental disorder that has material basis in heterozygous mutation in the NAA15 gene on chromosome 4q31.

Associated genes (1):
- naa15.S (N(alpha)-acetyltransferase 15, NatA auxiliary subunit S homeolog): implicated via orthology, IEA based on NAA15 (Hsa)

Identifier: DOID:0080233
Synonyms: autosomal dominant intellectual developmental disorder-50 with behavioral abnormalities; autosomal dominant mental retardation 50; INTELLECTUAL DISABILITY, AUTOSOMAL DOMINANT 50; MRD50; NAA15-RELATED DISORDER
Parent terms: is a autosomal dominant intellectual developmental disorder
